NAD-dependent histone H3K9 deacetylase activity (GO:0046969)
Mus musculus, miEAA, GO Annotations indirect mature

microRNAs (14):
mmu-miR-29b-3p mmu-miR-146b-5p mmu-miR-204-5p mmu-miR-34a-5p mmu-miR-7b-5p mmu-miR-495-3p mmu-miR-199a-5p mmu-miR-200a-3p mmu-miR-9-5p mmu-miR-217-5p mmu-miR-138-5p mmu-miR-22-3p mmu-miR-195a-5p mmu-miR-1192
